Organism: Drosophila melanogaster
Source: Alliance of Genome Resources curated wild-type expression

Genes expressed here (1):
- kn (knot): (embryonic stage 16, in situ reporter) PMID:10068642

Structure: muscle cell of abdominal 8 ventral transverse muscle 2
Any muscle cell (FBbt:00005074) that is part of some abdominal 8 ventral transverse muscle 2 (FBbt:00058767).
Identifier: FBbt:00000967
Synonyms: A8 VT2 cell
Parent terms: is a abdominal 8 ventral transverse muscle cell; part of abdominal 8 ventral transverse muscle 2
